# D-247MG

Organism: Homo sapiens
Source: Harmonizome dataset COSMIC Cell Line Gene CNV Profiles
Set type: cell line
Association: gene-cell line associations by copy number variation of gene across cell lines
Measurement: copy number variation by microarray

Low copy number (34):
TGDS, GPR180, HS6ST3, CLDN10-AS1, LINC00359, OXGR1, RAP2A, MBNL2, MIR3170, IPO5, DOCK9, FARP1, RNF113B, SNORD112, IFNB1, IFNW1, IFNA21, IFNA4, CFHR1, CFHR3, IFNA16, IFNA17, IFNA7, IFNA14, IFNA10,
IFNA22P, IFNA5, KLHL9, IFNA6, IFNA13, IFNA2, IFNA8, IFNA1, IFNE
